neonatal diabetes mellitus with congenital hypothyroidism
Danio rerio, Alliance of Genome Resources disease annotations

A neonatal diabetes that is characterized by intrauterine growth retardation, hypothyroidism and onset of nonimmune diabetes mellitus within the first few weeks of life, and that has material basis in homozygous or compound heterozygous mutations in the GLIS3 gene on chromosome 9p24.

Identifier: DOID:0060638
Synonyms: NDH; NDH syndrome
Parent terms: is a congenital hypothyroidism; is a autosomal recessive disease; is a neonatal diabetes mellitus
Evidence codes: IEA electronic annotation

Associated genes (1):
- glis3 (GLIS family zinc finger 3): implicated via orthology, IEA based on GLIS3 (Hsa), Glis3 (Mmu)
